TYK2 tyrosine kinase (TYK2)
Therapeutic Target Database, successful target

Gene: TYK2
Synonyms: Non-receptor tyrosine-protein kinase TYK2
Class: Kinase
EC number: EC 2.7.10.2
Function: Probably involved in intracellular signal transduction by being involved in the initiation of type I IFN signaling. Phosphorylates the interferon-alpha/beta receptor alpha chain.

Drugs by highest clinical status
Approved: Deucravacitinib (inhibitor)
Phase 2: NDI-034858; PF-06826647; PF-06700841 (inhibitor)
Phase 1: PF-06826647 (inhibitor)
Patented: Pyrazolopyridine derivative 5 (inhibitor); PMID27774822-Compound-Figure9Example15 (inhibitor); Imidazopyridine derivative 3 (inhibitor); Aminopyridine derivative 1 (inhibitor); Aminopyrimidine derivative 5 (inhibitor); Thiazolopyridine derivative 1 (inhibitor); Bis-aminopyrimidine derivative 5 (inhibitor); PMID27774822-Compound-Figure3CompoundI-165 (inhibitor); Pyrrolo-pyridone derivative 3 (inhibitor); N-methylmethanesulfonamide derivative 1 (inhibitor); Pyrrole derivative 7 (inhibitor); Benzimidazole derivative 7 (inhibitor); Bis-aminopyrimidine derivative 1 (inhibitor); Pyrazolopyridine derivative 3 (inhibitor); Tricyclic pyrrolopyridine compound 1 (inhibitor); Aminooxazole carboxamide derivative 1 (inhibitor); Pyrrolo[2,3-d]pyrimidine derivative 6 (inhibitor); PMID27774824-Compound-Figure6Example12 (inhibitor); Pyrrolo[2,3-d]pyrimidine derivative 8 (inhibitor); Bis-aminopyrimidine derivative 2 (inhibitor); Tricyclic compound 11 (inhibitor); Tricyclic heterocycle derivative 5 (inhibitor); PMID27774822-Compound-Figure11Example5 (inhibitor); Bis-aminopyrimidine derivative 3 (inhibitor); Bis-aminopyrimidine derivative 4 (inhibitor); PMID27774824-Compound-Figure3Example18 (inhibitor); Pyrrolo[2,3-d]pyrimidine derivative 7 (inhibitor); Tricyclic heterocycle derivative 1 (inhibitor); Imidazo[4,5-c]pyridine derivative 1 (inhibitor); PMID27774824-Compound-Figure9Example2up (inhibitor); PMID27774824-Compound-Figure9Example2down (inhibitor); Aminotriazolopyridine derivative 1 (inhibitor); Imidazo[4,5-c]pyridine derivative 2 (inhibitor); PMID27774824-Compound-Figure11Example1up (inhibitor); Pyrazolo[4,3-c]pyridine derivative 2 (inhibitor)
Investigative: CMP-6 (inhibitor)
